glycerol biosynthetic process
Xenopus laevis, Gene Ontology annotations

The chemical reactions and pathways resulting in the formation of glycerol, 1,2,3-propanetriol, a sweet, hygroscopic, viscous liquid, widely distributed in nature as a constituent of many lipids.

Identifier: GO:0006114
Synonyms: glycerol anabolism; glycerol biosynthesis; glycerol formation; glycerol synthesis
Parent terms: is a glycerol metabolic process; is a alditol biosynthetic process
Aspect: biological process
Evidence codes: IEA electronic annotation

Genes annotated directly (1):
- pgp.L (phosphoglycolate phosphatase L homeolog): acts upstream of or within, IEA
